Organism: Mus musculus
Source: Gene Ontology annotations (part 4 of 4)
Aspect: biological process
Evidence codes: IBA biological aspect of ancestor; IC inferred by curator; IDA direct assay; IEA electronic annotation; IGI genetic interaction; IMP mutant phenotype; IPI physical interaction; ISA sequence alignment; ISO sequence orthology; ISS sequence or structural similarity; RCA reviewed computational analysis; TAS traceable author statement

Genes annotated directly, continued:
- Or5t17 (olfactory receptor family 5 subfamily T member 17): acts upstream of or within, ISA PMID:14611657 | involved in, IEA; IBA
- Or6c216: acts upstream of or within, ISA PMID:14611657 | involved in, IEA
- Or51f23b: acts upstream of or within, ISA PMID:14611657 | involved in, IEA
- Or12k5: acts upstream of or within, ISA PMID:14611657 | involved in, IEA
- Or14a257: acts upstream of or within, ISA PMID:14611657 | involved in, IEA
- Or6c66: acts upstream of or within, ISA PMID:14611657 | involved in, IEA
- Or8b8: acts upstream of or within, ISA PMID:14611657 | involved in, IEA; IBA
- Fpr1: acts upstream of or within, IDA PMID:12470609 | involved in, IEA
- Or1f19: acts upstream of or within, ISA PMID:14611657 | involved in, IEA
- Or8s10: acts upstream of or within, ISA PMID:14611657 | involved in, IEA
- Or5ac21: acts upstream of or within, ISA PMID:14611657 | involved in, IEA
- Or9q1 (olfactory receptor family 9 subfamily Q member 1): acts upstream of or within, ISA PMID:14611657 | involved in, IEA; IBA
- Or5a1: acts upstream of or within, ISA PMID:14611657 | involved in, IEA
- Or4c29: acts upstream of or within, ISA PMID:14611657 | involved in, IEA
- Or4a27: acts upstream of or within, ISA PMID:14611657 | involved in, IEA
- Or5p68: acts upstream of or within, ISA PMID:14611657 | involved in, IEA
- Or6c6c: acts upstream of or within, ISA PMID:14611657 | involved in, IEA
- Or52z13: acts upstream of or within, ISA PMID:14611657 | involved in, IEA
- Gnal: acts upstream of or within, ISA PMID:2508088 | involved in, IEA
- Or6y1: acts upstream of or within, ISA PMID:14611657 | involved in, IEA
- Or4c15: acts upstream of or within, ISA PMID:14611657 | involved in, IEA
- Or5b108: acts upstream of or within, ISA PMID:14611657 | involved in, IEA; IBA
- Or56b34: acts upstream of or within, ISA PMID:14611657 | involved in, IEA
- Or11g27: acts upstream of or within, ISA PMID:14611657 | involved in, IEA
- Rgs1 (regulator of G-protein signaling 1): acts upstream of or within, TAS PMID:11342430 | involved in, ISS; IEA; ISO
- Rgs4: acts upstream of or within, TAS PMID:11342430 | involved in, IEA
- Or12e7: acts upstream of or within, ISA PMID:14611657 | involved in, IEA
- Gpr142: acts upstream of or within, ISA PMID:16378626 | involved in, IEA; IBA
- Or5p55: acts upstream of or within, ISA PMID:14611657 | involved in, IEA
- Or7g25: acts upstream of or within, ISA PMID:14611657 | involved in, IEA
- Fpr-rs7: acts upstream of or within, IDA PMID:22859307 | involved in, IEA
- Gng3: acts upstream of or within, ISO PMID:2122451 | involved in, IEA; IBA; ISO
- Or5m9b: acts upstream of or within, ISA PMID:14611657 | involved in, IEA; IBA
- Or5k14: acts upstream of or within, ISA PMID:14611657 | involved in, IEA
- Or6c8: acts upstream of or within, ISA PMID:14611657 | involved in, IEA
- Or52u1: acts upstream of or within, ISA PMID:14611657 | involved in, IEA
- Or2ag1b: acts upstream of or within, ISA PMID:14611657 | involved in, IEA
- Gnai3: acts upstream of or within, TAS PMID:2508088 | involved in, IEA
- Rac2: acts upstream of or within, IGI with Prex1 (occurs in neutrophil) PMID:21178006; IGI with Vav1 (occurs in neutrophil) PMID:21178006
- Ednra: acts upstream of or within, TAS PMID:11546805 | involved in, IEA
- Or2ak5: acts upstream of or within, ISA PMID:14611657 | involved in, IEA
- Agt: involved in, IGI with Mas1 PMID:12829792; ISO
- Ptgdr2: acts upstream of or within, ISS PMID:9931443 | involved in, IEA; ISO
- Acbd7: acts upstream of or within, IMP PMID:26880548
- Or4c10: acts upstream of or within, ISA PMID:14611657 | involved in, IEA
- Or7g19: acts upstream of or within, ISA PMID:14611657 | involved in, IEA
- Mas1: acts upstream of or within, IMP PMID:12829792 | involved in, IMP PMID:12829792; IEA; IBA
- Rgs8: acts upstream of or within, TAS PMID:11342430 | involved in, IEA
- Or5m13b: acts upstream of or within, ISA PMID:14611657 | involved in, IEA; IBA
- Or2g7: acts upstream of or within, ISA PMID:14611657 | involved in, IEA
- Or5p4: acts upstream of or within, ISA PMID:14611657 | involved in, IEA
- Or8j3b: acts upstream of or within, ISA PMID:14611657 | involved in, IEA; IBA
- Or5p51: acts upstream of or within, ISA PMID:14611657 | involved in, IEA
- Or8b39: acts upstream of or within, ISA PMID:14611657 | involved in, IEA; IBA
- Or14j2 (olfactory receptor family 14 subfamily J member 2): acts upstream of or within, ISA PMID:14611657 | involved in, IEA
- Or5ac24: acts upstream of or within, ISA PMID:14611657 | involved in, IEA
- Or8b36: acts upstream of or within, ISA PMID:14611657 | involved in, IEA; IBA
- Or5m9 (olfactory receptor family 5 subfamily M member 9): acts upstream of or within, ISA PMID:14611657 | involved in, IEA; IBA
- Or4x13: acts upstream of or within, ISA PMID:14611657 | involved in, IEA
- Or10al7: acts upstream of or within, ISA PMID:14611657 | involved in, IEA
- Or1o11 (olfactory receptor family 1 subfamily O member 11): acts upstream of or within, ISA PMID:14611657 | involved in, IEA
- Or5h23: acts upstream of or within, ISA PMID:14611657 | involved in, IEA
- Or4f15: acts upstream of or within, ISA PMID:14611657 | involved in, IEA
- Or56b1: acts upstream of or within, ISA PMID:14611657 | involved in, IEA
- Or51ac3 (olfactory receptor family 51 subfamily AC member 3): acts upstream of or within, ISA PMID:14611657 | involved in, IEA
- Gpr139: acts upstream of or within, ISO PMID:15845401 | involved in, IDA PMID:16378626; IEA
- Or51b6b: acts upstream of or within, ISA PMID:14611657 | involved in, IEA
- Or56a3b: acts upstream of or within, ISA PMID:14611657 | involved in, IEA
- Or14a260: acts upstream of or within, ISA PMID:14611657 | involved in, IEA
- Or13n4: acts upstream of or within, ISA PMID:14611657 | involved in, IEA
- Or5g23: acts upstream of or within, ISA PMID:14611657 | involved in, IEA
- Or5p58: acts upstream of or within, ISA PMID:14611657 | involved in, IEA
- Or2ag16: acts upstream of or within, ISA PMID:14611657 | involved in, IEA
- Or1af1: acts upstream of or within, ISA PMID:14611657 | involved in, IEA
- Or1a1: acts upstream of or within, ISO PMID:14611657 | involved in, IEA
- Gnaq: acts upstream of or within, IMP PMID:9687499 | involved in, IEA; ISO
- Or6c74: acts upstream of or within, ISA PMID:14611657 | involved in, IEA
- Or5b106: acts upstream of or within, ISA PMID:14611657 | involved in, IEA; IBA
- Or13c7: acts upstream of or within, ISS PMID:10452948; ISA PMID:14611657 | involved in, IEA
- Or7g33: acts upstream of or within, ISA PMID:14611657 | involved in, IEA
- Pik3r5: involved in, ISS; IBA; ISO
- Or52s19: acts upstream of or within, ISA PMID:14611657 | involved in, IEA
- Or5b95: acts upstream of or within, ISA PMID:14611657 | involved in, IEA; IBA
- Gng2 (guanine nucleotide binding protein (G protein), gamma 2): acts upstream of or within, IDA PMID:14712229; ISO PMID:2122451 | involved in, IEA; IBA
- Or13j1: acts upstream of or within, ISS PMID:10452948; ISA PMID:14611657 | involved in, IEA
- Gpr176: involved in, IMP PMID:26882873; IEA
- Taar7b: acts upstream of or within, RCA PMID:15718104 | involved in, IEA; IBA
- Or5b111: acts upstream of or within, ISA PMID:14611657 | involved in, IEA; IBA
- Or11h4b: acts upstream of or within, ISA PMID:14611657 | involved in, IEA
- Gpr12: acts upstream of or within, IDA PMID:12574419 | involved in, IEA
- Or2aj4: acts upstream of or within, ISA PMID:14611657 | involved in, IEA
- Or11l3: acts upstream of or within, ISA PMID:14611657 | involved in, IEA
- Or8k38: acts upstream of or within, ISA PMID:14611657 | involved in, IEA; IBA
- Or8a1b: acts upstream of or within, ISA PMID:14611657 | involved in, IEA; IBA
- Or10am5 (olfactory receptor family 10 subfamily AM member 5): acts upstream of or within, ISA PMID:14611657 | involved in, IEA
- Or4p8: acts upstream of or within, ISA PMID:14611657 | involved in, IEA
- Or10a3b: acts upstream of or within, ISA PMID:14611657 | involved in, IEA
- Taar7a: acts upstream of or within, RCA PMID:15718104 | involved in, IEA; IBA
- Or6c38: acts upstream of or within, ISA PMID:14611657 | involved in, IEA
- Or8b37: acts upstream of or within, ISA PMID:14611657 | involved in, IEA; IBA
- Or2ad1: acts upstream of or within, ISA PMID:14611657 | involved in, IEA
- Or4a66: acts upstream of or within, ISA PMID:14611657 | involved in, IEA
- Or10u4: acts upstream of or within, ISA PMID:14611657 | involved in, IEA
- Pik3r6: involved in, IDA PMID:19906996; IBA; ISO
- Or2a25: acts upstream of or within, ISA PMID:14611657 | involved in, IEA
- Or4c104: acts upstream of or within, ISA PMID:14611657 | involved in, IEA
- Or11q2: acts upstream of or within, ISA PMID:14611657 | involved in, IEA
- Or13c7b: acts upstream of or within, ISA PMID:10452948; ISA PMID:14611657 | involved in, IEA
- Or8k30: acts upstream of or within, ISA PMID:14611657 | involved in, IEA; IBA
- Or6c5c: acts upstream of or within, ISA PMID:14611657 | involved in, IEA
- Or12d12: acts upstream of or within, ISO PMID:14611657 | involved in, IEA
- Or5ac25: acts upstream of or within, ISA PMID:14611657 | involved in, IEA
- Or2i1: acts upstream of or within, ISA PMID:14611657 | involved in, IEA
- Or7a36: acts upstream of or within, ISA PMID:14611657 | involved in, IEA
- Or4c11b: acts upstream of or within, ISA PMID:14611657 | involved in, IEA
- Or5d3: acts upstream of or within, ISA PMID:14611657 | involved in, IEA; IBA
- Or51aa2: acts upstream of or within, ISA PMID:14611657 | involved in, IEA
- Or2t1 (olfactory receptor family 2 subfamily T member 1): acts upstream of or within, ISA PMID:14611657 | involved in, IEA
- Or4f59: acts upstream of or within, ISA PMID:14611657 | involved in, IEA
- Or14j3: acts upstream of or within, ISA PMID:14611657 | involved in, IEA
- Or2d4: acts upstream of or within, ISA PMID:14611657 | involved in, IEA
- Or5ar1: acts upstream of or within, ISA PMID:14611657 | involved in, IEA
- Or10d5 (olfactory receptor family 10 subfamily D member 5): acts upstream of or within, ISA PMID:14611657 | involved in, IEA
- Or5g29: acts upstream of or within, ISA PMID:14611657 | involved in, IEA
- Or7e176: acts upstream of or within, ISA PMID:14611657 | involved in, IEA
- Prex1: acts upstream of or within, IGI with Rac1 (occurs in neutrophil) PMID:21178006; IGI with Rac2 (occurs in neutrophil) PMID:21178006; IGI with Vav1 (occurs in neutrophil) PMID:21178006 | involved in, IBA
- Or4k15c: acts upstream of or within, ISA PMID:14611657 | involved in, IEA
- Or10ag57 (olfactory receptor family 10 subfamily AG member 57): acts upstream of or within, ISA PMID:14611657 | involved in, IEA
- Or5p60: acts upstream of or within, ISA PMID:14611657 | involved in, IEA
- Calcrl: acts upstream of or within, TAS PMID:10854696 | involved in, IEA
- Or5p64: acts upstream of or within, ISA PMID:14611657 | involved in, IEA
- Ramp1: acts upstream of or within, IPI with Calca PMID:10854696 | involved in, IBA
- Gna11: acts upstream of or within, IMP PMID:9687499; ISA PMID:2508088 | involved in, IEA
- Or52x1: acts upstream of or within, ISA PMID:14611657 | involved in, IEA
- Or2t29: acts upstream of or within, ISA PMID:14611657 | involved in, IEA
- Or1r1: acts upstream of or within, ISA PMID:14611657 | involved in, IEA
- Or9a4: acts upstream of or within, ISA PMID:14611657 | involved in, IEA
- Prlhr: acts upstream of or within, IDA PMID:14742914 | involved in, IEA; ISO
- Or5ac17: acts upstream of or within, ISA PMID:14611657 | involved in, IEA
- Or4b13: acts upstream of or within, ISA PMID:14611657 | involved in, IEA
- Rgs13: acts upstream of or within, IPI with UniProtKB:P04899 PMID:12193720; IPI with UniProtKB:P50148 PMID:12193720
- Arhgef12: acts upstream of or within, ISO | involved in, IEA; IBA
- Kiss1: acts upstream of or within, IDA PMID:12359743 | involved in, IBA
- Or2r3: acts upstream of or within, ISA PMID:14611657 | involved in, IEA
- Tas1r3: acts upstream of or within, TAS PMID:11555487 | involved in, IEA
- Or9g4: acts upstream of or within, ISA PMID:14611657 | involved in, IEA; IBA
- Or4p22: acts upstream of or within, ISA PMID:14611657 | involved in, IEA
- Or7a38: acts upstream of or within, ISA PMID:14611657 | involved in, IEA
- Or10s1: acts upstream of or within, ISA PMID:14611657 | involved in, IEA
- F2rl2: involved in, IDA (occurs in type B pancreatic cell; positively regulates insulin secretion) PMID:26742564; IGI with F2 (occurs in type B pancreatic cell; positively regulates insulin secretion) PMID:26742564; IEA; IBA
- Or10h1: acts upstream of or within, ISO PMID:14611657 | involved in, IEA
- Or4z4: acts upstream of or within, ISA PMID:14611657 | involved in, IEA
- Or1j16: acts upstream of or within, ISA PMID:14611657 | involved in, IEA
- Or13f5: acts upstream of or within, ISA PMID:14611657 | involved in, IEA
- Or2b7: acts upstream of or within, ISA PMID:14611657 | involved in, IEA
- Or2p2 (olfactory receptor family 2 subfamily P member 2): acts upstream of or within, ISA PMID:14611657 | involved in, IEA
- Or6c210: acts upstream of or within, ISA PMID:14611657 | involved in, IEA
- Adora2a: acts upstream of or within, IMP PMID:11404425 | involved in, IEA
- Or10al3: acts upstream of or within, ISA PMID:14611657 | involved in, IEA
- Or5b3: acts upstream of or within, ISA PMID:14611657 | involved in, IEA; IBA
- Or13c25: acts upstream of or within, ISA PMID:14611657 | involved in, IEA
- Or2t46: acts upstream of or within, ISA PMID:14611657 | involved in, IEA
- Or14c46: acts upstream of or within, ISA PMID:14611657 | involved in, IEA
- Or7g16: acts upstream of or within, ISA PMID:14611657 | involved in, IEA
- Or1b1: acts upstream of or within, ISA PMID:14611657 | involved in, IEA
- Or51h1: acts upstream of or within, ISA PMID:14611657 | involved in, IEA
- Or5p70: acts upstream of or within, ISA PMID:14611657 | involved in, IEA
- Or52e18: acts upstream of or within, ISA PMID:14611657 | involved in, IEA
- Or5h17: acts upstream of or within, ISA PMID:14611657 | involved in, IEA
- Or8b12: acts upstream of or within, ISA PMID:14611657 | involved in, IEA; IBA
- Or8k1: acts upstream of or within, ISA PMID:14611657 | involved in, IEA; IBA
- Or5a3: acts upstream of or within, ISA PMID:14611657 | involved in, IEA
- Or2ag20: acts upstream of or within, ISA PMID:14611657 | involved in, IEA
- Or52n3: acts upstream of or within, ISA PMID:14611657 | involved in, IEA
- Or5w15: acts upstream of or within, ISA PMID:14611657 | involved in, IEA
- Or1j4: acts upstream of or within, ISA PMID:14611657 | involved in, IEA
- Rgs18: acts upstream of or within, IPI with Gnas PMID:11342430 | involved in, IEA
- Or8b1b: acts upstream of or within, ISA PMID:14611657 | involved in, IEA; IBA
- Or12j4: acts upstream of or within, ISA PMID:14611657 | involved in, IEA
- Or5b122: acts upstream of or within, ISA PMID:14611657 | involved in, IEA; IBA
- Gna12: acts upstream of or within, TAS PMID:9305907; ISA PMID:2508088; ISO PMID:29453251 | involved in, IEA
- Or5w12: acts upstream of or within, ISA PMID:14611657 | involved in, IEA
- Or2y1g: acts upstream of or within, ISA PMID:14611657 | involved in, IEA
- Or10ag2: acts upstream of or within, ISA PMID:14611657 | involved in, IEA
- Or52e7: acts upstream of or within, ISA PMID:14611657 | involved in, IEA
- Or4b1: acts upstream of or within, ISA PMID:14611657 | involved in, IEA
- Or5g27: acts upstream of or within, ISA PMID:14611657 | involved in, IEA
- Or6c76: acts upstream of or within, ISA PMID:14611657 | involved in, IEA
- Or13a22: acts upstream of or within, ISA PMID:14611657 | involved in, IEA
- Bcar1: involved in, IDA PMID:9083073
- Or2ag13: acts upstream of or within, ISA PMID:14611657 | involved in, IEA
- Or2w6: acts upstream of or within, ISA PMID:14611657 | involved in, IEA
- Or12j5: acts upstream of or within, ISA PMID:14611657 | involved in, IEA
- Or9k7: acts upstream of or within, ISA PMID:14611657 | involved in, IEA
- Or5p66: acts upstream of or within, ISA PMID:14611657 | involved in, IEA
- Or51f2: acts upstream of or within, ISA PMID:14611657 | involved in, IEA
- Or5p6: acts upstream of or within, ISA PMID:14611657 | involved in, IEA
- Or5p78: acts upstream of or within, ISA PMID:14611657 | involved in, IEA
- Or8b3: acts upstream of or within, ISA PMID:14611657 | involved in, IEA; IBA
- Or4c110: acts upstream of or within, ISA PMID:14611657 | involved in, IEA
- Or52e19b: acts upstream of or within, ISA PMID:14611657 | involved in, IEA
- Or10q1: acts upstream of or within, ISA PMID:14611657 | involved in, IEA
- Or4k44: acts upstream of or within, ISA PMID:14611657 | involved in, IEA
- Or4c114: acts upstream of or within, ISA PMID:14611657 | involved in, IEA
- Or8k3: acts upstream of or within, ISA PMID:14611657 | involved in, IEA; IBA
- Or10u3: acts upstream of or within, ISA PMID:14611657 | involved in, IEA
- Or2n1d: acts upstream of or within, ISA PMID:14611657 | involved in, IEA
- Or8g2b: acts upstream of or within, ISA PMID:14611657 | involved in, IEA; IBA
- Or52m1: acts upstream of or within, ISA PMID:14611657 | involved in, IEA

Genes annotated directly: involved in, IEA; ISO (46):
Areg, Adora3, Hcrtr2, Kiss1r, Gpr65, Pik3cg, Ccr2, Hcrtr1, Pth, S1pr4, Nmur2, Gcgr, P2ry1, S1pr1, Cnr2, Gnai2, Insr, Cx3cr1, Cckbr, Oprd1, Ptger1, Cav2, Agtr1b, Grm1, Fshr,
Cxcr4, Gnat2, Cnr1, Galr2, Ccr8, Dgkq, Npy, Apoa1, Apoe, Oprm1, Galr1, Pth1r, Fpr2, Abca1, Drd3, Adrb2, Adrb1, Ccr5, Npbwr1, F2r, Htr1a

Genes annotated directly: involved in, IEA (612):
Ackr2, Ackr3, Ackr4, Adgra1, Adgra2, Adgra3, Adgrf1, Adgrf2, Adgrf3, Adgrf4, Adgrf5, Adgrg6, Adora2b, Adra1a, Adra1b, Adra1d, Adrb3, C3ar1, C5ar2, Calcr, Ccr1, Ccr10, Ccr1l1, Ccr3, Ccr4,
Ccr6, Ccr7, Ccr9, Ccrl2, Celsr1, Celsr2, Celsr3, Chrm1, Chrm2, Chrm3, Chrm4, Chrm5, Cmklr2, Crhr1, Cxcr1, Cxcr2, Cxcr5, Cxcr6, Cysltr1, Cysltr2, Drd4, Drd5, Fcnb, Fpr-rs3, Fpr-rs4,
Fpr-rs6, Gabbr1, Gabbr2, Gabrb1, Galr3, Ghrhr, Gipr, Glp1r, Glp2r, Gm14496, Gm50457, Gm5127, Gm52955, Gm7592, Gm7609, Gng14, Gpbar1, Gpr101, Gpr119, Gpr132, Gpr141b, Gpr146, Gpr153, Gpr156, Gpr157,
Gpr161, Gpr162, Gpr165, Gpr173, Gpr179, Gpr180, Gpr26, Gpr27, Gpr3, Gpr33, Gpr37, Gpr37l1, Gpr39, Gpr6, Gpr61, Gpr62, Gpr68, Gpr82, Gpr84, Gpr85, Gprc5a, Gprc5b, Gprc5c, Grm2, Grm3,
Grm4, Grm5, Grm7, Grm8, Hrh2, Hrh3, Hrh4, Htr1b, Htr1d, Htr1f, Htr2a, Htr2c, Htr5a, Htr5b, Htr6, Htr7, Kctd12, Kctd12b, Kctd16, Kctd8, Lgr4, Lgr5, Lgr6, Lhcgr, Lpar5,
Ltb4r1, Ltb4r2, Mc1r, Mc2r, Mc3r, Mc4r, Mc5r, Mchr1, Mtnr1a, Nlrp6, Nmur1, Npffr1, Npsr1, Npy1r, Npy4r, Npy5r, Npy6r, Ntsr1, Ntsr2, Oprk1, Oprl1, Or10ac1, Or10ag54, Or10ag58, Or10ak11,
Or10ak12, Or10ak13, Or10ak14, Or10ak16, Or10ak7, Or10ak8, Or10ak9, Or10h5, Or10j2, Or10w3, Or12d15, Or12e14, Or13ae2, Or13p10, Or13p3, Or13p4, Or13p5, Or13p8, Or14p1, Or1e31, Or1l4b, Or1p1c, Or1x6, Or2a14, Or2d2b,
Or2d3, Or2d3b, Or2d3c, Or2h1, Or2h1b, Or2h2, Or2h2c, Or2t35, Or2w1, Or2w1b, Or4a15, Or4a2, Or4a39, Or4a47, Or4a68, Or4a69, Or4a70, Or4a71, Or4a72, Or4a73, Or4a74, Or4a75, Or4a76, Or4a77, Or4a78,
Or4a79, Or4a80, Or4a81, Or4c119, Or4c99, Or4f14c, Or4p21, Or4p4, Or4s2, Or51p1, Or52b4i, Or52e19, Or52z15, Or56a41, Or5a21, Or5bb12, Or5bs2, Or5k8, Or6c204, Or6c5b, Or6c7, Or7a39, Or7a42, Or7g23, Or7r1,
P2ry10b, Pgr15l, Ppard, Ptgdr, Ptger2, Ptger3, Ptger4, Ptgfr, Ptgir, Pth2r, Rapgef4, Rgs19, Rorb, Rxfp1, Rxfp2, Rxfp3, Rxfp4, S1pr3, Sctr, Slc22a22, Slc39a9, Sstr3, Sstr4, Sstr5, Tacr1,
Tacr2, Tacr3, Tas1r1, Tas1r2, Tas2r102, Tas2r103, Tas2r104, Tas2r105, Tas2r106, Tas2r107, Tas2r108, Tas2r109, Tas2r110, Tas2r113, Tas2r114, Tas2r115, Tas2r116, Tas2r117, Tas2r118, Tas2r119, Tas2r120, Tas2r121, Tas2r122, Tas2r123, Tas2r124,
Tas2r125, Tas2r126, Tas2r129, Tas2r130, Tas2r131, Tas2r134, Tas2r135, Tas2r136, Tas2r137, Tas2r138, Tas2r139, Tas2r140, Tas2r143, Tas2r144, Tbxa2r, Tm2d1, Tm2d2, Tm2d3, Tmem145, Trhr, Trhr2, Tshr, Uts2r, V1ra8, Vipr1,
Vipr2, Vmn1r1, Vmn1r10, Vmn1r101, Vmn1r103, Vmn1r104, Vmn1r11, Vmn1r112, Vmn1r113, Vmn1r114, Vmn1r115, Vmn1r116, Vmn1r117, Vmn1r118, Vmn1r119, Vmn1r12, Vmn1r120, Vmn1r121, Vmn1r122, Vmn1r123, Vmn1r124, Vmn1r125, Vmn1r126, Vmn1r127, Vmn1r128,
Vmn1r129, Vmn1r13, Vmn1r14, Vmn1r142, Vmn1r149, Vmn1r15, Vmn1r151, Vmn1r152, Vmn1r157, Vmn1r158, Vmn1r159, Vmn1r16, Vmn1r160, Vmn1r167, Vmn1r168, Vmn1r169, Vmn1r17, Vmn1r170, Vmn1r171, Vmn1r172, Vmn1r173, Vmn1r174, Vmn1r175, Vmn1r176, Vmn1r177,
Vmn1r178, Vmn1r179, Vmn1r18, Vmn1r180, Vmn1r181, Vmn1r183, Vmn1r184, Vmn1r185, Vmn1r188, Vmn1r189, Vmn1r19, Vmn1r191, Vmn1r192, Vmn1r193, Vmn1r194, Vmn1r195, Vmn1r196, Vmn1r197, Vmn1r198, Vmn1r199, Vmn1r2, Vmn1r20, Vmn1r200, Vmn1r201, Vmn1r202,
Vmn1r203, Vmn1r204, Vmn1r205, Vmn1r206, Vmn1r207, Vmn1r208, Vmn1r209, Vmn1r21, Vmn1r210, Vmn1r211, Vmn1r212, Vmn1r213, Vmn1r214, Vmn1r215, Vmn1r217, Vmn1r218, Vmn1r219, Vmn1r22, Vmn1r220, Vmn1r221, Vmn1r222, Vmn1r223, Vmn1r224, Vmn1r225, Vmn1r226,
Vmn1r227, Vmn1r228, Vmn1r229, Vmn1r23, Vmn1r230, Vmn1r231, Vmn1r232, Vmn1r233, Vmn1r234, Vmn1r235, Vmn1r236, Vmn1r237, Vmn1r238, Vmn1r24, Vmn1r25, Vmn1r257, Vmn1r26, Vmn1r27, Vmn1r28, Vmn1r29, Vmn1r3, Vmn1r30, Vmn1r31, Vmn1r32, Vmn1r33,
Vmn1r34, Vmn1r35, Vmn1r36, Vmn1r37, Vmn1r38, Vmn1r39, Vmn1r4, Vmn1r40, Vmn1r41, Vmn1r42, Vmn1r43, Vmn1r44, Vmn1r45, Vmn1r46, Vmn1r47, Vmn1r48, Vmn1r49, Vmn1r5, Vmn1r50, Vmn1r51, Vmn1r52, Vmn1r53, Vmn1r54, Vmn1r55, Vmn1r56,
Vmn1r57, Vmn1r58, Vmn1r59, Vmn1r6, Vmn1r60, Vmn1r61, Vmn1r62, Vmn1r63, Vmn1r64, Vmn1r65, Vmn1r66, Vmn1r67, Vmn1r68, Vmn1r69, Vmn1r7, Vmn1r70, Vmn1r71, Vmn1r72, Vmn1r73, Vmn1r74, Vmn1r75, Vmn1r76, Vmn1r77, Vmn1r78, Vmn1r79,
Vmn1r8, Vmn1r80, Vmn1r81, Vmn1r82, Vmn1r83, Vmn1r84, Vmn1r85, Vmn1r86, Vmn1r87, Vmn1r88, Vmn1r89, Vmn1r9, Vmn1r90, Vmn1r91, Vmn1r94, Vmn2r-ps158, Vmn2r1, Vmn2r10, Vmn2r100, Vmn2r101, Vmn2r102, Vmn2r103, Vmn2r104, Vmn2r105, Vmn2r106,
Vmn2r107, Vmn2r108, Vmn2r109, Vmn2r11, Vmn2r110, Vmn2r111, Vmn2r112, Vmn2r113, Vmn2r114, Vmn2r115, Vmn2r116, Vmn2r117, Vmn2r118, Vmn2r12, Vmn2r120, Vmn2r121, Vmn2r124, Vmn2r129, Vmn2r13, Vmn2r130, Vmn2r14, Vmn2r15, Vmn2r16, Vmn2r17, Vmn2r18,
Vmn2r19, Vmn2r2, Vmn2r20, Vmn2r21, Vmn2r22, Vmn2r23, Vmn2r24, Vmn2r25, Vmn2r26, Vmn2r27, Vmn2r28, Vmn2r29, Vmn2r3, Vmn2r30, Vmn2r31, Vmn2r32, Vmn2r33, Vmn2r34, Vmn2r35, Vmn2r36, Vmn2r37, Vmn2r38, Vmn2r39, Vmn2r4, Vmn2r40,
Vmn2r41, Vmn2r42, Vmn2r43, Vmn2r44, Vmn2r45, Vmn2r47, Vmn2r48, Vmn2r49, Vmn2r5, Vmn2r50, Vmn2r51, Vmn2r52, Vmn2r53, Vmn2r54, Vmn2r55, Vmn2r56, Vmn2r57, Vmn2r58, Vmn2r59, Vmn2r6, Vmn2r60, Vmn2r61, Vmn2r62, Vmn2r63, Vmn2r65,
Vmn2r66, Vmn2r67, Vmn2r68, Vmn2r69, Vmn2r7, Vmn2r70, Vmn2r71, Vmn2r72, Vmn2r73, Vmn2r74, Vmn2r75, Vmn2r76, Vmn2r77, Vmn2r78, Vmn2r79, Vmn2r8, Vmn2r80, Vmn2r81, Vmn2r82, Vmn2r83, Vmn2r84, Vmn2r85, Vmn2r86, Vmn2r87, Vmn2r88,
Vmn2r9, Vmn2r90, Vmn2r91, Vmn2r92, Vmn2r93, Vmn2r94, Vmn2r95, Vmn2r96, Vmn2r97, Vmn2r98, Vmn2r99, Xcr1

Genes annotated directly: involved in, IEA; IBA (97):
Adgrb1, Adgrg5, F2rl3, Gpr22, Gpr150, Opn4, Rgr, P2ry6, Mrgpra9, Gpr152, Gpr141, Mrgpra2b, Gng5, Brs3, Adgrg4, Adgrl3, Adgrb3, Adgrl4, Gpr18, Mrgprb5, Gpr52, Mrgprf, Or8g18, P2ry13, Gpr25,
Mrgpra1, Mrgprh, Gng5c, Avpr2, P2ry2, Adgrl1, Or8b47, Mrgpre, Mrgprx1, Gngt2, Mrgprb4, Opn3, Lpar6, Arhgef1, Adgre4, Gpr21, Opn5, Mrgprb2, Gng10, Mrgprb1, Mrgpra2a, P2ry4, Gng8, Or8h6, Adgre5,
Mrgpra3, Ackr5, Gpr45, Adgre1, Mrgpra6, Oxgr1, Rrh, Gng12, Gpr50, Gpr174, Mrgprb3, Or5m13, Mrgpra5, Bdkrb2, Nmbr, Mrgpra7, P2ry10, Adgrg7, Adgrl2, Opn1mw, Mrgpra4, Or8k21, Opn1sw, Mrgprd, Mrgprg,
Adgrg2, Gpr63, Adgrg1, Gpr34, Mrgprx2, Mrgprb8, Gpr135, Gpr17, Agtr2, Mrgpra8, P2ry14, Or5m11, Gng13, Or5d20, Gng7, Gpr20, Mtnr1b, Or8c18, Gng11, Lpar4, Bdkrb1, Cckar

Genes annotated directly: involved in, IEA; IBA; ISO (16):
- Gpr19
- Qrfprl (pyroglutamylated RFamide peptide receptor like)
- Ffar1 (free fatty acid receptor 1)
- Avpr1a (arginine vasopressin receptor 1A)
- Adora1 (adenosine A1 receptor)
- P2ry12 (purinergic receptor P2Y, G-protein coupled 12)
- Grpr (gastrin releasing peptide receptor)
- Avpr1b (arginine vasopressin receptor 1B)
- Gper1
- Aplnr (apelin receptor)
- Rho (rhodopsin)
- Ptafr (platelet-activating factor receptor)
- Gpr87
- Oxtr (oxytocin receptor)
- Gnrhr (gonadotropin releasing hormone receptor)
- Gpr55

Genes annotated directly: involved in, IEA; ISS; IBA; ISO (11):
- Adgrb2
- Gpr35
- Qrfpr (pyroglutamylated RFamide peptide receptor)
- Gpr143
- Ghsr (growth hormone secretagogue receptor)
- Gpr15
- Gpr88 (G-protein coupled receptor 88)
- Gpr183
- Gpr151
- Gpr31b
- Adgrg3

Genes annotated directly: involved in, IBA (8):
- Gphb5 (glycoprotein hormone beta 5)
- Tpra1 (transmembrane protein, adipocyte asscociated 1)
- Tshb (thyroid stimulating hormone, beta subunit)
- Grk3
- Plcb1 (phospholipase C, beta 1)
- Rgs9bp (regulator of G-protein signalling 9 binding protein)
- Plcb2 (phospholipase C, beta 2)
- Deptor (DEP domain containing MTOR-interacting protein)

Genes annotated directly: involved in, IEA; ISS; ISO (6):
Adgrd1, Casr, Cmklr1, Cxcr3, Hrh1, Htr2b

Genes annotated directly: involved in, ISO (18):
Apoc3, App, Arrb1, Arrb2, Ccl21a, Ccl21b, Ccl25, Cx3cl1, Fbxw7as1, Ghrl, Il2, Ins1, Ins2, Itpr3, Plcd1, Pthlh, Sort1, Tac1

Genes annotated directly: involved in, ISS; IEA; ISO (4):
Fshb, Ccl5, Gpr15lg, Cxcl10

Shown not to apply (1):
- Lancl1 (LanC (bacterial lantibiotic synthetase component C)-like 1): involved in, ISS

Further genes annotated to more specific terms (234):
Pcp2, Adcy4, Trpc1, Crcp, Mpl, Ppy, Cck, Prkcb, Rln1, Dgkh, Stat5a, Gal, Tac4, Adissp, Nmu, Prkar2b, Ano1, Plek, Stim1, Sorl1, Mfsd2b, Ang2, Cort, Psap, Ace,
Adm2, Vps54, Cd69, Sigmar1, Agtrap, Spns2, Rims2, Cxcl5, Ccl26, Nms, Actn2, Palm, Cacna1d, Ereg, Nmb, Homer1, Gip, Six1, Gpr149, Nts, Ren1, Plch2, Lhb, Ecel1, Edn2,
Dgkz, Fyn, Calca, Nppb, Nps, Wnt5a, Nos2, Prkar1b, Abl1, Rap1b, Orai1, Tff2, Adm, Ca2, Prkacb, Itpr2, Scg5, Rbm15, Nherf1, Ccl2, Adcy1, Fabp1, Alox8, Akap12, Ccl7,
Anxa1, Itpr1, Scp2, Xcl1, Ghrh, Trpm1, Stk39, Ccl12, Gpha2, Camk2a, Sst, Vegfa, Adcy8, Slc1a1, Cxcl12, Lmbrd2, Insl3, Ccl6, Dgkg, Rgs10, Adcy3, Cxcl9, Tac2, Cib1, Grid2ip,
Cdk5r1, Tmem116, Abl2, Prkaca, Adrm1, Adcy6, Foxc1, Gm527, Ccl4, Bcar3, Oxsr1, Agrp, Prkx, Rit2, Adcy9, Cav1, Htt, Ccl3, Ahcyl1, Glra2, Ucn2, Thpo, Zdhhc21, Wbp1l, Ackr1,
Sele, Psapl1, Glra1, Marco, Pde6c, Ccl9, Trh, Prkd1, Adcy2, Pnoc, Blvra, Sphk1, Prkcg, Sphk2, Calcb, Tgm2, Crkl, Myh9, Ucn, Ccl21c, Iqgap2, Entrep1, Muc19, Grp, Itch,
Hpgd, Wnk1, Grk5, Dgke, Dgki, Adcyap1, Tyro3, Trem2, Vip, Pf4, Dgkb, Rasgrp4, Klf16, Prkar2a, Pde4d, Adcy7, Pdyn, Sct, Dgka, Pde2a, Ncstn, Anxa7, Ecrg4, Ccl22, Fam114a1,
Ren2, Ccl19, Pyy, Ccl24, Grid1, Avp, Lyn, Cxcl13, Tcp11, Penk, Ccl8, Akap5, Rela, Src, Nppa, Qrfp, Ucn3, Homer3, Kcnq1, Chlsn, Cxcl17, Adcy5, Pth2, Homer2, Prkar1a,
Glrb, Nr3c2, Rap1a, Pomc, Iapp, Fbn1, Ccl1, Pik3cb, Ccl11, Prkd2, Ptk2b, Plcb4, Rap1gds1, Slc26a6, Sh2b3, Npr3, Dgkk, Flna, Hcrt, Ezr, Prkd3, Fzd2, Esr1, Crh, Npvf,
Gcg, Dgkd, Grik3, Npff, Jak2, Cdc42, Smo, Pln, Akt1

GO term: G protein-coupled receptor signaling pathway
The series of molecular signals initiated by a ligand binding to its receptor, in which the activated receptor promotes the exchange of GDP for GTP on the alpha-subunit of an associated heterotrimeric G-protein complex. The GTP-bound activated alpha-G-protein then dissociates from the beta- and gamma-subunits to further transmit the signal within the cell. The pathway begins with receptor-ligand interaction, and ends with regulation of a downstream cellular process. The pathway can start from the plasma membrane, Golgi or nuclear membrane.
Identifier: GO:0007186
Synonyms: G protein coupled receptor protein signaling pathway; G protein coupled receptor protein signalling pathway; G-protein coupled receptor protein signal transduction; G-protein coupled receptor protein signaling pathway; G-protein coupled receptor signalling pathway; G-protein-coupled receptor protein signalling pathway
Parent terms: is a signal transduction
Child terms with annotated genes: sphingosine-1-phosphate receptor signaling pathway (17); G protein-coupled receptor signaling pathway, coupled to cyclic nucleotide second messenger (33); adenylate cyclase-modulating G protein-coupled receptor signaling pathway (295); phospholipase C-activating G protein-coupled receptor signaling pathway (158); G protein-coupled dopamine receptor signaling pathway (27); G protein-coupled acetylcholine receptor signaling pathway (22); G protein-coupled glutamate receptor signaling pathway (17); tachykinin receptor signaling pathway (9); neuropeptide signaling pathway (108); G protein-coupled opsin signaling pathway (8); phospholipase C-inhibiting G protein-coupled receptor signaling pathway (2); phospholipase D-activating G protein-coupled receptor signaling pathway (4); bombesin receptor signaling pathway (3); G protein-coupled purinergic receptor signaling pathway (9); G protein-coupled opioid receptor signaling pathway (21); angiotensin-activated signaling pathway (23); somatostatin receptor signaling pathway (6); cannabinoid signaling pathway (6); complement component C5a signaling pathway (4); cholecystokinin signaling pathway (3); gastric inhibitory peptide signaling pathway (2); thromboxane A2 signaling pathway (1); thyroid-stimulating hormone signaling pathway (1); follicle-stimulating hormone signaling pathway (7); luteinizing hormone signaling pathway (3); apelin receptor signaling pathway (3); leukotriene signaling pathway (5); chemokine-mediated signaling pathway (90); thrombin-activated receptor signaling pathway (10); adrenergic receptor signaling pathway (23); endothelin receptor signaling pathway (15); G protein-coupled receptor signaling pathway involved in heart process (1); calcitonin family receptor signaling pathway (11); G protein-coupled serotonin receptor signaling pathway (21); Rho-activating G protein-coupled receptor signaling pathway (6)
